Organism: Rattus norvegicus
Source: Rat Genome Database disease ontology annotations
Evidence codes: ISO sequence orthology

Genes annotated directly (1):
- Serpina1 (serpin family A member 1): ISO from CTD PMID:17659342

Further genes annotated to more specific terms (6):
Tkt Pomc Slc19a2 Avp Fos Ptgs2

Disease: thiamine deficiency disease
A nutritional deficiency disease that is characterized by low levels of thiamine.
Identifier: DOID:0070313
Synonyms: thiamine deficiencies; thiamine deficiency
Parent terms: is a Vitamin B Deficiency
Child terms with annotated genes: thiamine-responsive megaloblastic anemia syndrome (1); Wernicke-Korsakoff syndrome (2); Wernicke encephalopathy (3)
